GO term: meiotic sister chromatid cohesion, centromeric
Species: Danio rerio
Database: Gene Ontology annotations
Description: The cell cycle process in which centromeres of sister chromatids are joined during meiosis.
Identifier: GO:0051754
Synonyms: centromeric meiotic sister chromatin cohesion; meiotic sister chromatid cohesion at centromere; sister chromatid cohesion at centromere at meiosis I
Parent terms: is a meiotic sister chromatid cohesion; is a centromeric sister chromatid cohesion
Aspect: biological process
Evidence codes: IBA biological aspect of ancestor

Genes annotated directly (3):
- bub1 (BUB1 mitotic checkpoint serine/threonine kinase): involved in, IBA
- bub1ba (BUB1 mitotic checkpoint serine/threonine kinase Ba): involved in, IBA
- ppp2r1ba (protein phosphatase 2, regulatory subunit A, beta a): involved in, IBA
